Organism: Drosophila melanogaster
Source: Alliance of Genome Resources disease annotations
Evidence codes: IEA electronic annotation

Associated genes (1):
- Ubc6 (Ubiquitin conjugating enzyme 6): implicated via orthology, IEA based on UBE2A (Hsa)

Disease: syndromic X-linked intellectual disability Nascimento type
A syndromic X-linked intellectual disability characterized by intellectual disability with dysmorphic features, including large head, synophrys, prominent supraorbital ridges, almond-shaped and deep-set eyes, large ears, wide mouth, myxedematous appearance, hirsutism, abnormal hair whorls, micropenis, and onychodystrophy that has material basis in mutation in the UBE2A gene on chromosome Xq24.
Identifier: DOID:0060820
Synonyms: MRXS30; MRXSN; Nascimento form of syndromic X-linked intellectual developmental disorder; syndromic X-linked intellectual developmental disorder, Nascimento type; syndromic X-linked mental retardation 30; syndromic X-linked mental retardation, Nascimento type
Parent terms: is a syndromic X-linked intellectual disability
